Organism: Homo sapiens
Source: Enrichr library lncHUB lncRNA Co-Expression
Set type: genes whose expression correlates most with the named gene across public RNA-seq samples
Resource: https://amp.pharm.mssm.edu/lnchub/

Genes (100):
- AHNAK2 (AHNAK nucleoprotein 2)
- ANXA8 (annexin A8)
- BNC1 (basonuclin zinc finger protein 1)
- BRMS1 (BRMS1 transcriptional repressor and anoikis regulator)
- CALML3 (calmodulin like 3)
- CATSPER3 (cation channel sperm associated 3)
- CDH3 (cadherin 3)
- CEACAM19 (CEA cell adhesion molecule 19)
- CENPP (centromere protein P)
- CFAP251 (cilia and flagella associated protein 251)
- CIMAP1B (ciliary microtubule associated protein 1B)
- CLCA2 (chloride channel accessory 2)
- CLTB (clathrin light chain B)
- CNGB1 (cyclic nucleotide gated channel subunit beta 1)
- CNOT12 (CCR4-NOT transcription complex subunit 12)
- COL17A1 (collagen type XVII alpha 1 chain)
- DNAH17 (dynein axonemal heavy chain 17)
- DSC2 (desmocollin 2)
- DSC3 (desmocollin 3)
- DSG1 (desmoglein 1)
- DSG3 (desmoglein 3)
- DSP (desmoplakin)
- EDARADD (EDAR associated via death domain)
- EIF2S1 (eukaryotic translation initiation factor 2 subunit alpha)
- FABP5 (fatty acid binding protein 5)
- FADD (Fas associated via death domain)
- FAT2 (FAT atypical cadherin 2)
- FOSL1 (FOS like 1, AP-1 transcription factor subunit)
- FOXN1 (forkhead box N1)
- FSCN1 (fascin actin-bundling protein 1)
- GJB2 (gap junction protein beta 2)
- GJB3 (gap junction protein beta 3)
- GJB4 (gap junction protein beta 4)
- GJB5 (gap junction protein beta 5)
- GJB6 (gap junction protein beta 6)
- GNA15 (G protein subunit alpha 15)
- GPR68 (G protein-coupled receptor 68)
- HMSD (histocompatibility minor serpin domain containing)
- HRAS (HRas proto-oncogene, GTPase)
- HTR7 (5-hydroxytryptamine receptor 7)
- IL1R2 (interleukin 1 receptor type 2)
- IL20RB (interleukin 20 receptor subunit beta)
- IPPK (inositol-pentakisphosphate 2-kinase)
- IRF6 (interferon regulatory factor 6)
- ITGA6 (integrin subunit alpha 6)
- KCNK7 (potassium two pore domain channel subfamily K member 7)
- KCTD11 (potassium channel tetramerization domain containing 11)
- KLC3 (kinesin light chain 3)
- KLK9 (kallikrein related peptidase 9)
- KREMEN2 (kringle containing transmembrane protein 2)
- KRT14 (keratin 14)
- KRT16 (keratin 16)
- KRT32 (keratin 32)
- KRT5 (keratin 5)
- KRT6A (keratin 6A)
- KRT6B (keratin 6B)
- KRT6C (keratin 6C)
- KRT74 (keratin 74)
- KRT75 (keratin 75)
- LGALS7 (galectin 7)
- LTB4R2 (leukotriene B4 receptor 2)
- LY6D (lymphocyte antigen 6 family member D)
- LYLDT1 (lysosomal-lipid droplet tether 1)
- MEAK7 (MTOR associated protein MEAK7)
- NIPAL4 (NIPA like domain containing 4)
- NOD2 (nucleotide binding oligomerization domain containing 2)
- NUDT1 (nudix hydrolase 1)
- OR4L1 (olfactory receptor family 4 subfamily L member 1)
- OR6P1 (olfactory receptor family 6 subfamily P member 1)
- PKP1 (plakophilin 1)
- PKP3 (plakophilin 3)
- PLEK2 (pleckstrin 2)
- PTGFRN (prostaglandin F2 receptor inhibitor)
- PTTG2 (pituitary tumor-transforming 2)
- PYCARD (PYD and CARD domain containing)
- RAB42 (RAB42, member RAS oncogene family)
- RANGAP1 (Ran GTPase activating protein 1)
- RHOD (ras homolog family member D)
- RIN1 (Ras and Rab interactor 1)
- RNASE7 (ribonuclease A family member 7)
- RPS6KA4 (ribosomal protein S6 kinase A4)
- SACK1A (scaffolding CK1 anchoring protein A)
- SACK1B (scaffolding CK1 anchoring protein B)
- SACK1G (scaffolding CK1 anchoring protein G)
- SDR9C7 (short chain dehydrogenase/reductase family 9C member 7)
- SERPINB5 (serpin family B member 5)
- SFN (stratifin)
- SH2D7 (SH2 domain containing 7)
- SPATA19 (spermatogenesis associated 19)
- SULF2 (sulfatase 2)
- TCAF2 (TRPM8 channel associated factor 2)
- TCAF2C (TRPM8 channel associated factor 2C)
- TENM2 (teneurin transmembrane protein 2)
- TGFBI (transforming growth factor beta induced)
- TM4SF19-DYNLT2B (TM4SF19-DYNLT2B readthrough (NMD candidate))
- TP53AIP1 (tumor protein p53 regulated apoptosis inducing protein 1)
- TP73 (tumor protein p73)
- TRAF2 (TNF receptor associated factor 2)
- TUBA4A (tubulin alpha 4a)
- TYMP (thymidine phosphorylase)

Gene list: LINC01523
